Gene set: MP_ABNORMAL_PLACENTAL_LABYRINTH_VILLI_MORPHOLOGY
Species: Mus musculus
Database: MSigDB 2026.2.Mm, Mammalian Phenotype Ontology
Description: any structural anomaly of the vascularized and branched structures arising from the rodent trophoblast-derived epithelium that allow an increase its surface area for the efficient exchange of nutrients and wastes between the maternal and fetal circulation
Exact source: MP:0011522

Members (7):
- Apela (apelin receptor early endogenous ligand)
- Esx1 (extraembryonic, spermatogenesis, homeobox 1)
- Gcm1 (glial cells missing homolog 1)
- Llgl2 (LLGL2 scribble cell polarity complex component)
- Ncoa6 (nuclear receptor coactivator 6)
- Synb (syncytin b)
- Tlk2 (tousled-like kinase 2 (Arabidopsis))
